GO term: preribosome, large subunit precursor
Species: Mus musculus
Database: Gene Ontology annotations
Description: A preribosomal complex consisting of 27SA, 27SB, and/or 7S pre-rRNA, 5S rRNA, ribosomal proteins including late-associating large subunit proteins, and associated proteins; a precursor of the eukaryotic cytoplasmic large ribosomal subunit.
Identifier: GO:0030687
Parent terms: is a preribosome
Child terms with annotated genes: Noc1p-Noc2p complex (2); Noc2p-Noc3p complex (1)
Aspect: cellular component
Evidence codes: IBA biological aspect of ancestor; IEA electronic annotation; ISO sequence orthology; ISS sequence or structural similarity

Genes annotated directly (3):
- Pes1 (pescadillo ribosomal biogenesis factor 1): part of, ISS; IEA; ISO
- Wdr12 (WD repeat domain 12): part of, ISS; IBA; IEA; ISO
- Bop1 (block of proliferation 1): part of, IBA; IEA

Genes annotated directly: part of, IBA (12):
Rpf1, Ppan, Ftsj3, Nsa2, Ebna1bp2, Nip7, Mrto4, Zfp622, Ddx54, Wdr74, Rrs1, Mak16

Further genes annotated to more specific terms (2):
- Noc2l (NOC2 like nucleolar associated transcriptional repressor)
- Casp8 (caspase 8)
